# Heart-L1-Myeloid

Organism: Homo sapiens
Source: Enrichr library Azimuth 2023
Set type: marker genes of a cell type
Resource: https://azimuth.hubmapconsortium.org/

Genes (9):
MSR1, FRMD4B, MERTK, FMN1, RBPJ, CD163, MS4A6A, RBM47, MRC1
